Organism: Homo sapiens
Source: miEAA, miRTarBase mature

microRNAs (6):
- hsa-miR-130b-3p
- hsa-miR-302a-3p
- hsa-miR-96-5p
- hsa-miR-19b-3p
- hsa-miR-130a-3p
- hsa-miR-92a-3p

microRNA set: SLAIN1
